# thrombotic

Organism: Homo sapiens
Source: Harmonizome dataset GeneRIF Biological Term Annotations
Set type: biological term
Association: gene-biological term associations from literature-supported statements describing functions of genes
Measurement: association by literature curation

Genes (73):
- IL6 (interleukin 6)
- PDPN (podoplanin)
- CXCL8 (C-X-C motif chemokine ligand 8)
- OSM (oncostatin M)
- ITGA2 (integrin subunit alpha 2)
- FGA (fibrinogen alpha chain)
- ATXN2 (ataxin 2)
- GP1BA (glycoprotein Ib platelet subunit alpha)
- CD36 (CD36 molecule (CD36 blood group))
- F2 (coagulation factor II, thrombin)
- HGF (hepatocyte growth factor)
- TBXAS1 (thromboxane A synthase 1)
- PROCR (protein C receptor)
- HLA-DRB1 (major histocompatibility complex, class II, DR beta 1)
- SERPINF2 (serpin family F member 2)
- MTHFR (methylenetetrahydrofolate reductase)
- F9 (coagulation factor IX)
- SERPINA10 (serpin family A member 10)
- CETP (cholesteryl ester transfer protein)
- ITGB3 (integrin subunit beta 3)
- SHBG (sex hormone binding globulin)
- MERTK (MER proto-oncogene, tyrosine kinase)
- TLR2 (toll like receptor 2)
- SERPINC1 (serpin family C member 1)
- VEGFA (vascular endothelial growth factor A)
- APOE (apolipoprotein E)
- SERPINE2 (serpin family E member 2)
- F7 (coagulation factor VII)
- F12 (coagulation factor XII)
- ITGA2B (integrin subunit alpha 2b)
- F3 (coagulation factor III, tissue factor)
- APOH (apolipoprotein H)
- AGER (advanced glycosylation end-product specific receptor)
- SERPINE1 (serpin family E member 1)
- C4B (complement C4B (Chido/Rodgers blood group))
- SH2B3 (SH2B adaptor protein 3)
- THBD (thrombomodulin)
- ALOX5AP (arachidonate 5-lipoxygenase activating protein)
- TUBB1 (tubulin beta 1 class VI)
- ACE (angiotensin I converting enzyme)
- ANXA5 (annexin A5)
- TYRO3 (TYRO3 protein tyrosine kinase)
- FGB (fibrinogen beta chain)
- ADAMTS13 (ADAM metallopeptidase with thrombospondin type 1 motif 13)
- SF3B1 (splicing factor 3b subunit 1)
- PROS1 (protein S)
- VWF (von Willebrand factor)
- SELPLG (selectin P ligand)
- MPL (MPL proto-oncogene, thrombopoietin receptor)
- TFPI (tissue factor pathway inhibitor)
- PTGS1 (prostaglandin-endoperoxide synthase 1)
- TNF (tumor necrosis factor)
- PDGFA (platelet derived growth factor subunit A)
- SELP (selectin P)
- CCL2 (C-C motif chemokine ligand 2)
- IL1B (interleukin 1 beta)
- VKORC1 (vitamin K epoxide reductase complex subunit 1)
- TCN1 (transcobalamin 1)
- IRF1 (interferon regulatory factor 1)
- NOTCH3 (notch receptor 3)
- VEGFC (vascular endothelial growth factor C)
- JAK2 (Janus kinase 2)
- AXL (AXL receptor tyrosine kinase)
- TLR9 (toll like receptor 9)
- CPB2 (carboxypeptidase B2)
- CXCL12 (C-X-C motif chemokine ligand 12)
- ANGPT2 (angiopoietin 2)
- F8 (coagulation factor VIII)
- CFH (complement factor H)
- PROZ (protein Z, vitamin K dependent plasma glycoprotein)
- PIK3CB (phosphatidylinositol-4,5-bisphosphate 3-kinase catalytic subunit beta)
- F5 (coagulation factor V)
- PROC (protein C, inactivator of coagulation factors Va and VIIIa)
